Organism: Drosophila melanogaster
Source: Alliance of Genome Resources disease annotations
Evidence codes: IEA electronic annotation

Associated genes (1):
- Sh (Shaker): implicated via orthology, IEA based on Kcna10 (Mmu)

Further genes annotated to more specific terms (14):
- bib (big brain)
- CG7560 (uncharacterized protein)
- Drip (drip)
- Eglp1 (Entomoglyceroporin 1)
- Eglp2 (Entomoglyceroporin 2)
- Eglp4 (Entomoglyceroporin 4)
- Gnf1 (Germ line transcription factor 1)
- Hsc70-1 (Heat shock protein 70 cognate 1)
- Irk3 (Inwardly rectifying potassium channel 3)
- Lpt (Lost PHDs of trr)
- Prestin (prestin)
- trr (trithorax-related)
- Utx (Utx histone demethylase)
- Vha55 (Vacuolar H[+]-ATPase 55kD subunit)

Disease: vestibular disease
An inner ear disease that is located in the vestibular system.
Identifier: DOID:3426
Synonyms: vertigo, vestibular disorder; vestibular diseases
Parent terms: is a inner ear disease
Child terms with annotated genes: enlarged vestibular aqueduct (3); Kabuki syndrome (3); Bilateral Vestibulopathy (1); Vertigo (7)
